# ADIPOR2

Organism: Homo sapiens
Source: miEAA, NPInter mature

microRNAs (63):
hsa-miR-106a-3p, hsa-miR-106b-3p, hsa-miR-125a-3p, hsa-miR-1284, hsa-miR-139-3p, hsa-miR-142-3p, hsa-miR-144-3p, hsa-miR-147a, hsa-miR-150-3p, hsa-miR-151a-3p, hsa-miR-155-3p, hsa-miR-17-3p, hsa-miR-186-3p, hsa-miR-199a-5p, hsa-miR-199b-5p, hsa-miR-19a-3p, hsa-miR-19b-1-5p, hsa-miR-202-3p, hsa-miR-204-5p, hsa-miR-20a-3p, hsa-miR-20b-3p, hsa-miR-2113, hsa-miR-222-3p, hsa-miR-26a-1-3p, hsa-miR-28-3p,
hsa-miR-3129-5p, hsa-miR-3139, hsa-miR-3144-3p, hsa-miR-335-3p, hsa-miR-340-5p, hsa-miR-34a-3p, hsa-miR-34c-5p, hsa-miR-367-3p, hsa-miR-369-3p, hsa-miR-412-3p, hsa-miR-4252, hsa-miR-4264, hsa-miR-4302, hsa-miR-4458, hsa-miR-449a, hsa-miR-449b-3p, hsa-miR-4500, hsa-miR-485-3p, hsa-miR-493-3p, hsa-miR-495-3p, hsa-miR-501-3p, hsa-miR-519a-3p, hsa-miR-519b-3p, hsa-miR-519c-3p, hsa-miR-519d-3p,
hsa-miR-520g-3p, hsa-miR-520h, hsa-miR-526b-3p, hsa-miR-5590-3p, hsa-miR-5688, hsa-miR-582-3p, hsa-miR-588, hsa-miR-629-3p, hsa-miR-7-2-3p, hsa-miR-708-3p, hsa-miR-93-3p, hsa-miR-936, hsa-miR-98-5p
